# positive regulation of macrophage cytokine production (GO:0060907)

Organism: Homo sapiens
Source: miEAA, GO Annotations indirect mature

microRNAs (257):
hsa-let-7a-5p, hsa-let-7b-5p, hsa-let-7c-3p, hsa-let-7c-5p, hsa-let-7d-5p, hsa-let-7e-5p, hsa-let-7f-5p, hsa-let-7g-5p, hsa-let-7i-5p, hsa-miR-106a-5p, hsa-miR-106b-5p, hsa-miR-1224-3p, hsa-miR-1225-3p, hsa-miR-1233-5p, hsa-miR-1238-5p, hsa-miR-124-3p, hsa-miR-1249-3p, hsa-miR-1249-5p, hsa-miR-1252-3p, hsa-miR-1253, hsa-miR-126-3p, hsa-miR-126-5p, hsa-miR-1264, hsa-miR-1277-5p, hsa-miR-128-3p,
hsa-miR-1288-5p, hsa-miR-1289, hsa-miR-129-5p, hsa-miR-1294, hsa-miR-132-3p, hsa-miR-133b, hsa-miR-1343-5p, hsa-miR-138-5p, hsa-miR-142-5p, hsa-miR-143-3p, hsa-miR-148a-3p, hsa-miR-148b-3p, hsa-miR-149-3p, hsa-miR-152-3p, hsa-miR-152-5p, hsa-miR-154-3p, hsa-miR-154-5p, hsa-miR-155-3p, hsa-miR-155-5p, hsa-miR-16-5p, hsa-miR-17-5p, hsa-miR-181a-5p, hsa-miR-181b-2-3p, hsa-miR-181b-3p, hsa-miR-181b-5p,
hsa-miR-181c-5p, hsa-miR-183-3p, hsa-miR-186-5p, hsa-miR-1909-3p, hsa-miR-190a-3p, hsa-miR-192-5p, hsa-miR-199a-5p, hsa-miR-199b-5p, hsa-miR-200c-3p, hsa-miR-202-3p, hsa-miR-204-5p, hsa-miR-20a-5p, hsa-miR-20b-5p, hsa-miR-21-5p, hsa-miR-2113, hsa-miR-212-5p, hsa-miR-215-5p, hsa-miR-216a-5p, hsa-miR-217-5p, hsa-miR-218-5p, hsa-miR-22-3p, hsa-miR-221-3p, hsa-miR-23b-3p, hsa-miR-26a-5p, hsa-miR-26b-5p,
hsa-miR-27a-3p, hsa-miR-29c-3p, hsa-miR-30a-5p, hsa-miR-3126-5p, hsa-miR-3127-5p, hsa-miR-3150a-3p, hsa-miR-3161, hsa-miR-3175, hsa-miR-3179, hsa-miR-3180-5p, hsa-miR-3187-3p, hsa-miR-3194-5p, hsa-miR-3198, hsa-miR-3202, hsa-miR-320a-3p, hsa-miR-320b, hsa-miR-320c, hsa-miR-320d, hsa-miR-320e, hsa-miR-323a-3p, hsa-miR-329-3p, hsa-miR-331-3p, hsa-miR-335-3p, hsa-miR-335-5p, hsa-miR-33a-3p,
hsa-miR-33a-5p, hsa-miR-33b-5p, hsa-miR-342-5p, hsa-miR-34a-3p, hsa-miR-34a-5p, hsa-miR-3609, hsa-miR-362-3p, hsa-miR-3662, hsa-miR-3674, hsa-miR-373-3p, hsa-miR-374a-5p, hsa-miR-377-3p, hsa-miR-383-5p, hsa-miR-3918, hsa-miR-3924, hsa-miR-3926, hsa-miR-3927-5p, hsa-miR-3941, hsa-miR-3943, hsa-miR-425-3p, hsa-miR-4267, hsa-miR-4294, hsa-miR-4300, hsa-miR-4307, hsa-miR-4309,
hsa-miR-4420, hsa-miR-4427, hsa-miR-4429, hsa-miR-4435, hsa-miR-4446-3p, hsa-miR-4452, hsa-miR-4458, hsa-miR-4474-5p, hsa-miR-4476, hsa-miR-4477a, hsa-miR-4481, hsa-miR-449a, hsa-miR-449b-5p, hsa-miR-4500, hsa-miR-4523, hsa-miR-4534, hsa-miR-4635, hsa-miR-4651, hsa-miR-4656, hsa-miR-4664-5p, hsa-miR-4667-5p, hsa-miR-4676-5p, hsa-miR-4680-3p, hsa-miR-4700-5p, hsa-miR-4701-5p,
hsa-miR-4703-3p, hsa-miR-4708-5p, hsa-miR-4710, hsa-miR-4712-3p, hsa-miR-4717-3p, hsa-miR-4728-5p, hsa-miR-4731-5p, hsa-miR-4745-5p, hsa-miR-4762-3p, hsa-miR-4766-5p, hsa-miR-4770, hsa-miR-4775, hsa-miR-4789-3p, hsa-miR-4789-5p, hsa-miR-4796-3p, hsa-miR-4802-3p, hsa-miR-487b-3p, hsa-miR-5011-5p, hsa-miR-504-5p, hsa-miR-512-5p, hsa-miR-516a-3p, hsa-miR-5187-3p, hsa-miR-5189-3p, hsa-miR-5197-3p, hsa-miR-519a-3p,
hsa-miR-519b-3p, hsa-miR-519c-3p, hsa-miR-519d-3p, hsa-miR-520a-5p, hsa-miR-520c-3p, hsa-miR-525-5p, hsa-miR-526b-3p, hsa-miR-526b-5p, hsa-miR-542-3p, hsa-miR-543, hsa-miR-548ah-5p, hsa-miR-548at-5p, hsa-miR-548s, hsa-miR-5588-3p, hsa-miR-5589-3p, hsa-miR-5589-5p, hsa-miR-5590-3p, hsa-miR-5591-5p, hsa-miR-5683, hsa-miR-575, hsa-miR-577, hsa-miR-578, hsa-miR-580-3p, hsa-miR-588, hsa-miR-603,
hsa-miR-608, hsa-miR-6083, hsa-miR-6088, hsa-miR-6090, hsa-miR-6132, hsa-miR-615-3p, hsa-miR-624-3p, hsa-miR-628-5p, hsa-miR-635, hsa-miR-636, hsa-miR-6507-3p, hsa-miR-6514-5p, hsa-miR-6717-5p, hsa-miR-6722-3p, hsa-miR-6726-3p, hsa-miR-6726-5p, hsa-miR-6731-5p, hsa-miR-6732-3p, hsa-miR-6737-5p, hsa-miR-6746-5p, hsa-miR-6747-5p, hsa-miR-6762-5p, hsa-miR-6763-5p, hsa-miR-6770-5p, hsa-miR-6771-5p,
hsa-miR-6774-5p, hsa-miR-6778-5p, hsa-miR-6785-5p, hsa-miR-6797-5p, hsa-miR-6812-5p, hsa-miR-6819-5p, hsa-miR-6825-5p, hsa-miR-6827-5p, hsa-miR-6836-5p, hsa-miR-6845-3p, hsa-miR-6845-5p, hsa-miR-6858-3p, hsa-miR-6875-3p, hsa-miR-6875-5p, hsa-miR-6876-5p, hsa-miR-6883-5p, hsa-miR-6885-3p, hsa-miR-6890-5p, hsa-miR-7854-3p, hsa-miR-7977, hsa-miR-8053, hsa-miR-8065, hsa-miR-8082, hsa-miR-8085, hsa-miR-8089,
hsa-miR-8485, hsa-miR-9-5p, hsa-miR-920, hsa-miR-92a-3p, hsa-miR-93-5p, hsa-miR-939-5p, hsa-miR-98-5p
